Organism: Homo sapiens
Source: Gene Ontology annotations
Aspect: biological process
Evidence codes: IBA biological aspect of ancestor; IDA direct assay

Genes annotated directly (2):
- TLR3 (toll like receptor 3): involved in, IBA
- PMAIP1 (phorbol-12-myristate-13-acetate-induced protein 1): involved in, IDA PMID:15705586

Further genes annotated to more specific terms (38):
CAMP, CGAS, DHX9, GRIA1, IFIH1, IFIT1, IFNA10, IFNA14, IFNA16, IFNA17, IFNA2, IFNA21, IFNA4, IFNA5, IFNA6, IFNA7, IFNA8, IFNB1, IFNE, IFNK, IFNW1, IRAK3, IRF3, MAVS, MUL1,
OAS1, OAS3, PDE12, PQBP1, RFTN1, RIGI, RIOK3, SLC22A4, SLC3A2, STING1, TICAM1, ZC3HAV1, ZCCHC3

GO term: response to dsRNA
Any process that results in a change in state or activity of a cell or an organism (in terms of movement, secretion, enzyme production, gene expression, etc.) as a result of a double-stranded RNA stimulus.
Identifier: GO:0043331
Synonyms: response to double-stranded RNA
Parent terms: is a response to nitrogen compound
Child terms with annotated genes: response to exogenous dsRNA (36); cellular response to dsRNA (19)
